GO term: humoral immune response mediated by circulating immunoglobulin
Species: Bos taurus
Database: Gene Ontology annotations
Description: An immune response dependent upon secreted immunoglobulin. An example of this process is found in Mus musculus.
Identifier: GO:0002455
Synonyms: circulating antibody mediated immune response; circulating immunoglobulin mediated immune response; humoral immune response mediated by circulating antibody
Parent terms: is a humoral immune response; is a immunoglobulin mediated immune response
Child terms with annotated genes: complement activation, classical pathway (9)
Aspect: biological process
Evidence codes: ISS sequence or structural similarity

Genes annotated directly (2):
- CD81 (CD81 molecule): involved in, ISS
- ZP3 (zona pellucida glycoprotein 3): involved in, ISS

Further genes annotated to more specific terms (9):
- A0A3Q1LPG0
- A0A3Q1M3L6
- C1QA (complement C1q A chain)
- C1QB (complement C1q B chain)
- C1S (complement C1s)
- C2 (complement C2)
- C3 (complement C3)
- C4A (complement component 4A)
- C5 (complement C5)
